actin lateral binding
Aspergillus nidulans FGSC A4, Gene Ontology annotations

Binding to an actin filament along its length.

Identifier: GO:0003786
Parent terms: is a actin filament binding
Aspect: molecular function
Evidence codes: IBA biological aspect of ancestor; IEA electronic annotation

Genes annotated directly (3):
- ANIA_05686 (tropomyosin tpmA): enables, IEA
- ANIA_07707 (alpha-actinin, sarcomeric (f-actin cross linking protein)): enables, IBA
- ANIA_10942 (WD40 repeat domain-containing protein): enables, IEA
